Relations of Homo sapiens TRIM55 in MSigDB transcription factor motif sets, through Pathway Commons

TRIM55 has its expression controlled by ARNT; EBF2; EGR4; IL10; KAT2B; MEF2A; MEIS1; NR3C1; PAX4; PITX2; SREBF1; SRF; STAT5B; TCF3; TGIF1; XBP1.